Organism: Homo sapiens
Source: miEAA, GO Annotations indirect mature

microRNAs (27):
- hsa-miR-100-5p
- hsa-miR-10a-5p
- hsa-miR-122-5p
- hsa-miR-1281
- hsa-miR-197-3p
- hsa-miR-3155a
- hsa-miR-3155b
- hsa-miR-3160-5p
- hsa-miR-3187-3p
- hsa-miR-411-5p
- hsa-miR-4435
- hsa-miR-4524a-3p
- hsa-miR-4524b-3p
- hsa-miR-4701-5p
- hsa-miR-4714-3p
- hsa-miR-4716-5p
- hsa-miR-4755-3p
- hsa-miR-4778-3p
- hsa-miR-4781-3p
- hsa-miR-484
- hsa-miR-548s
- hsa-miR-588
- hsa-miR-6795-3p
- hsa-miR-6823-5p
- hsa-miR-6826-3p
- hsa-miR-6832-5p
- hsa-miR-6875-3p

microRNA set: olfactory cortex development (GO:0021989)
